solute:proton symporter activity
Saccharomyces cerevisiae S288C, Gene Ontology annotations

Enables the transfer of a solute or solutes from one side of a membrane to the other according to the reaction: solute(out) + H+(out) = solute(in) + H+(in).

Identifier: GO:0015295
Synonyms: solute:hydrogen symporter activity
Parent terms: is a proton transmembrane transporter activity; is a solute:monoatomic cation symporter activity
Child terms with annotated genes: allantoin:proton symporter activity (1); amino acid:proton symporter activity (1); carbohydrate:proton symporter activity (25); alpha-glucoside:proton symporter activity (2); myo-inositol:proton symporter activity (4); selenite:proton symporter activity (2)
Aspect: molecular function
Evidence codes: IDA direct assay; IMP mutant phenotype

Genes annotated directly (2):
- SMF1 (divalent metal ion transporter SMF1): enables, IDA PMID:10574989
- STL1 (glucose-inactivated glycerol proton symporter STL1): enables, IDA PMID:15703210; IMP PMID:15703210; IDA PMID:17434487; IMP PMID:17434487

Further genes annotated to more specific terms (32):
- GAL2 (galactose permease GAL2)
- HXT17 (hexose transporter HXT17)
- UGA4 (Uga4p)
- SNF3 (glucose sensor)
- HXT13 (hexose transporter HXT13)
- PHO84 (phosphate transporter PHO84)
- RGT2 (glucose sensor)
- MAL31 (maltose permease)
- HXT2 (hexose transporter HXT2)
- HXT9 (hexose transporter HXT9)
- HXT10 (hexose transporter HXT10)
- HXT5 (hexose transporter HXT5)
- HXT4 (hexose transporter HXT4)
- DAL4 (allantoin permease)
- HXT1 (hexose transporter HXT1)
- MPH3 (alpha-glucoside permease)
- HXT7 (hexose transporter HXT7)
- HXT6 (hexose transporter HXT6)
- HXT16 (hexose transporter HXT16)
- ITR1 (myo-inositol transporter ITR1)
- HXT3 (hexose transporter HXT3)
- HXT11 (hexose transporter HXT11)
- HXT8 (hexose transporter HXT8)
- MPH2 (alpha-glucoside permease)
- ITR2 (myo-inositol transporter ITR2)
- JEN1 (monocarboxylate/H+ symporter)
- YFL040W (uncharacterized protein)
- MAL11 (alpha-glucoside permease)
- HXT14 (Hxt14p)
- HXT15 (hexose transporter HXT15)
- YDL199C (uncharacterized protein)
- CIN10 (Cin10p)
